Gene set: outer dense fiber
Species: Homo sapiens
Database: Harmonizome dataset COMPARTMENTS Text-mining Protein Localization Evidence Scores
Description: Structure or material found in the flagella of mammalian sperm that surrounds each of the nine microtubule doublets, giving a 9 + 9 + 2 arrangement rather than the 9 + 2 pattern usually seen. These dense fibers are stiff and noncontractile. (Gene Ontology, GO_0001520)
Set type: cellular component
Association: protein-cellular component associations from automated text-mining of biomedical literature
Measurement: association by text-mining

Genes (105):
- ODF1 (outer dense fiber of sperm tails 1)
- ODF2 (outer dense fiber of sperm tails 2)
- SPAG4 (sperm associated antigen 4)
- CIMAP1A (ciliary microtubule associated protein 1A)
- SPATA18 (spermatogenesis associated 18)
- TEKT2 (tektin 2)
- TEKT1 (tektin 1)
- ODF4 (outer dense fiber of sperm tails 4)
- SPAG5 (sperm associated antigen 5)
- KLC3 (kinesin light chain 3)
- TEKT4 (tektin 4)
- VDAC2 (voltage dependent anion channel 2)
- FSCB (fibrous sheath CABYR binding protein)
- ROPN1L (rhophilin associated tail protein 1 like)
- GSTM5 (glutathione S-transferase mu 5)
- HSPB9 (heat shock protein family B (small) member 9)
- SPEF1 (sperm flagellar and cilia associated 1)
- ROPN1 (rhophilin associated tail protein 1)
- MSH6 (mutS homolog 6)
- SMCP (sperm mitochondria associated cysteine rich protein)
- SPZ1 (spermatogenic leucine zipper 1)
- FILIP1L (filamin A interacting protein 1 like)
- AKAP3 (A-kinase anchoring protein 3)
- TEKT3 (tektin 3)
- TXNDC2 (thioredoxin domain containing 2)
- CST8 (cystatin 8)
- BASP1 (brain abundant membrane attached signal protein 1)
- CAPZA3 (capping actin protein of muscle Z-line subunit alpha 3)
- PPP1R16A (protein phosphatase 1 regulatory subunit 16A)
- HSPB3 (heat shock protein family B (small) member 3)
- SPAG6 (sperm associated antigen 6)
- GAPDHS (glyceraldehyde-3-phosphate dehydrogenase, spermatogenic)
- AK1 (adenylate kinase 1)
- SPEF2 (sperm flagellar and cilia associated 2)
- VDAC3 (voltage dependent anion channel 3)
- AK2 (adenylate kinase 2)
- MNS1 (meiosis specific nuclear structural 1)
- KIF27 (kinesin family member 27)
- RSPH1 (radial spoke head component 1)
- ZP4 (zona pellucida glycoprotein 4)
- MIF (macrophage migration inhibitory factor)
- OAZ2 (ornithine decarboxylase antizyme 2)
- HSPB2 (heat shock protein family B (small) member 2)
- OAZ3 (ornithine decarboxylase antizyme 3)
- KRT9 (keratin 9)
- ZPBP (zona pellucida binding protein)
- AKAP4 (A-kinase anchoring protein 4)
- CAPZB (capping actin protein of muscle Z-line subunit beta)
- UAP1 (UDP-N-acetylglucosamine pyrophosphorylase 1)
- NIN (ninein)
- CCIN (calicin)
- HSPB6 (heat shock protein family B (small) member 6)
- TUBD1 (tubulin delta 1)
- SPRR1B (small proline rich protein 1B)
- HNRNPH1 (heterogeneous nuclear ribonucleoprotein H1)
- PSMC3 (proteasome 26S subunit, ATPase 3)
- CNTROB (centrobin, centriole duplication and spindle assembly protein)
- HSPB7 (heat shock protein family B (small) member 7)
- ZP2 (zona pellucida glycoprotein 2)
- PDE3B (phosphodiesterase 3B)
- GAPDH (glyceraldehyde-3-phosphate dehydrogenase)
- TRIP11 (thyroid hormone receptor interactor 11)
- STRBP (spermatid perinuclear RNA binding protein)
- GSTM3 (glutathione S-transferase mu 3)
- ENO1 (enolase 1)
- PLCZ1 (phospholipase C zeta 1)
- ZP3 (zona pellucida glycoprotein 3)
- GOPC (golgi associated PDZ and coiled-coil motif containing)
- GPX5 (glutathione peroxidase 5)
- GPX4 (glutathione peroxidase 4)
- TPI1 (triosephosphate isomerase 1)
- GPX1 (glutathione peroxidase 1)
- OAZ1 (ornithine decarboxylase antizyme 1)
- GSTM2 (glutathione S-transferase mu 2)
- GLG1 (golgi glycoprotein 1)
- CNTLN (centlein)
- PKM (pyruvate kinase M1/2)
- SNRPN (small nuclear ribonucleoprotein polypeptide N)
- MARCKS (myristoylated alanine rich protein kinase C substrate)
- DDX6 (DEAD-box helicase 6)
- RPGR (retinitis pigmentosa GTPase regulator)
- ALDOA (aldolase, fructose-bisphosphate A)
- GNAT3 (G protein subunit alpha transducin 3)
- FOXJ1 (forkhead box J1)
- SOX17 (SRY-box transcription factor 17)
- LDHC (lactate dehydrogenase C)
- HSPB8 (heat shock protein family B (small) member 8)
- CRYAA (crystallin alpha A)
- PDIA3 (protein disulfide isomerase family A member 3)
- HSPB1 (heat shock protein family B (small) member 1)
- PIP (prolactin induced protein)
- DMPK (DM1 protein kinase)
- ELP1 (elongator acetyltransferase complex subunit 1)
- SPAG9 (sperm associated antigen 9)
- PPP1CC (protein phosphatase 1 catalytic subunit gamma)
- PKLR (pyruvate kinase L/R)
- CELSR3 (cadherin EGF LAG seven-pass G-type receptor 3)
- CDK5 (cyclin dependent kinase 5)
- PLK1 (polo like kinase 1)
- ITGB7 (integrin subunit beta 7)
- ITGB8 (integrin subunit beta 8)
- ITGB6 (integrin subunit beta 6)
- DYSF (dysferlin)
- CTSH (cathepsin H)
- CLU (clusterin)
